# vascular associated smooth muscle cell differentiation (GO:0035886)

Organism: Mus musculus
Source: miEAA, GO Annotations mature

microRNAs (1):
mmu-miR-145a-5p
